multicellular organismal locomotion
Danio rerio, ZFIN single-gene phenotypes, by affected structure or process

Locomotion in a multicellular organism, i.e. self-propelled movement of a multicellular organism from one location to another.

Identifier: GO:0071965
Parent terms: is a locomotion; is a multicellular organismal movement
Aspect: biological process

Genes whose perturbation gives this phenotype (2):
- gmppb (GDP-mannose pyrophosphorylase B): (decreased process quality) AB + MO1-gmppb ZDB-PUB-220111-17
- atl1 (atlastin GTPase 1): (decreased rate) WT + MO1-atl1 + MO2-atl1 + MO3-atl1 ZDB-PUB-101018-16
